dock7
Homo sapiens, Harmonizome dataset GeneRIF Biological Term Annotations

dedicator of cytokinesis 7. The protein encoded by this gene is a guanine nucleotide exchange factor (GEF) that plays a role in axon formation and neuronal polarization. The encoded protein displays GEF activity toward RAC1 and RAC3 Rho small GTPases but not toward CDC42. Several transcript variants encoding different isoforms have been found for this gene. [provided by RefSeq, Dec 2012] (NCBI Entrez Gene Database, 85440)

Set type: biological term
Association: gene-biological term associations from literature-supported statements describing functions of genes
Measurement: association by literature curation

Genes (7):
DOCK7, CDC42, AGER, ERBB2, HGF, RAC1, ARHGEF1
